Regulator: Zeb2 (zinc finger E-box binding homeobox 2)
Species: Mus musculus
Database: RegNetwork

Targets (3):
Smad5, Smad1, Smad2
